GO term: fat pad development
Species: Gallus gallus
Database: Gene Ontology annotations
Description: The progression of a fat pad from its initial formation to its mature structure. A fat pad is an accumulation of adipose tissue.
Identifier: GO:0060613
Parent terms: is a adipose tissue development
Aspect: biological process
Evidence codes: IEA electronic annotation

Genes annotated directly (1):
- DGAT2 (diacylglycerol O-acyltransferase 2): involved in, IEA
